# cytokine precursor processing

Organism: Arabidopsis thaliana
Source: Gene Ontology annotations
Aspect: biological process
Evidence codes: IDA direct assay; IMP mutant phenotype

The cleavage of a peptide bond in a precursor form of a cytokine, resulting in the mature (active) form of the cytokine.

Genes annotated directly (1):
- XCP1 (xylem cysteine peptidase 1): involved in, IDA PMID:37542077; IMP PMID:37542077

Identifier: GO:0140447
Parent terms: is a signaling receptor ligand precursor processing; part of cytokine production
